Organism: Mus musculus
Source: miEAA, GO Annotations indirect mature

microRNAs (10):
- mmu-miR-15a-5p
- mmu-miR-329-3p
- mmu-miR-3473d
- mmu-miR-34b-5p
- mmu-miR-362-3p
- mmu-miR-425-5p
- mmu-miR-466f
- mmu-miR-466f-5p
- mmu-miR-466i-3p
- mmu-miR-674-5p

microRNA set: 7S RNA binding (GO:0008312)
